# ZNF492 (zinc finger protein 492)

Organism: Homo sapiens
Source: ChEA3 tissue library, brain
Content: genes co-expressed with the factor in samples of this tissue

Co-expressed genes (300):
ARRDC3, SYNE2, RP11-511P7.4, SRSF3, H3-3B, CASP2, CYCSP41, SLC5A1, ZNF98, OR8B8, TCF23, TEX35, MTCO2P4, EIF4E, CYP2AC1P, FYB2, HMGB1, CFAP69, SMC3, MTPAP, LDHAL6CP, SRSF6, RP11-307A17.2, AC008072.1, RP1-76C18.1,
TMEM236, TOB1, PTBP2, NFIB, ARHGAP15, GLYATL1, ALPK1, SLFN12L, AP002962.1, TRA2A, ANKLE1, RP11-644F5.12, FANCD2, IKZF3, ZNF286A, AKAP13, RDH16, ACSM2A, ANKRD10, CKS2, CTCFL, TMEM33, EFCAB3, CHP2, ZNF849P,
DCLRE1C, H2AZ1, CTD-2554C21.2, THUMPD1, IYD, PARP15, REXO1L1P, CCL28, RP11-749H20.3, MMS22L, ACSM2B, WTAP, RP5-1000K24.2, RP11-484L7.2, DELEC1, AF241726.2, RP11-203I2.2, TNFRSF9, NFIA, ASB4, TRIM59, HSD17B2, AMD1P4, ZNF286B, RP11-153M7.3,
ERVMER34-1, GLYATL1P2, F2RL3, CABP4, RANBP17, ERO1A, TLK1, ANP32E, PDE6A, GCSAML, BCL11A, PRDM14, NIBAN3, MLLT10, HCAR1, INSL6, EIF4EP1, CYSLTR2, NXNL2, LINC02898, GGT6, CLCN3P1, GALR1, C1orf56, FOXG1,
STMN1, AKR1B15, MAPK1IP1L, PATE4, MIER1, ACOXL, CYSLTR1, SRSF10, DUOX2, SREK1, SPATA6L, KIR3DX1, CNOT9, FBXO48, RBPJ, HTN3, H2AC9P, THOC2, GADL1, CIROZ, GTSF1, ARID2, CSNK1A1, ETNK1, UGT2A1,
CENPK, NVL, ASPM, ZNF292, RPS2P45, PRB1, GSG1, ZNF716, CTD-2206N4.4, SPATA1, ZPBP2, ADNP, RP5-979D14.1, TECRL, TLCD2, RP11-386I23.1, HTN1, CLK1, UGT1A1, PHIP, HDAC9, OCLN, CCDC122, RP11-646I6.3, BRIP1,
VNN3P, ADH4, PKD1L2, XRRA1, TM4SF20, TIGD1, RGPD5, RP11-515E23.1, GPHB5, ARF6, NUSAP1, AP006285.1, AP006285.2, OLA1P3, MDM4, KCNE1, SLC22A25, HNRNPH1, DPYSL2, G6PC1, PCLAF, ZC3H11D, OR8S1, FCRL1, KCNE4,
CFAP141, ANKRD44, HTRA4, CLEC4E, HERC2P8, FCRL3, ZNF662, HERC2P5, LCLAT1, ASCC1, XKR5, PTGIR, CRX, DYNAP, MPPED2, CREB5, MARCKSL1P2, NUP107, RP11-286N22.8, LRRC74B, C4orf36, TOGARAM2, CIP2A, WEE1, ZNF486,
RP11-460G11.2, NBPF14, AL365202.1, GTF2IP7, PLIN5, NHSL1, EYS, L3MBTL3, TTC39DP, SUGT1, TMEM78, HBP1, TMEM209, RP11-490K7.4, TPH2, COLEC11, STRN3, ADAM3A, OR7D2, HYAL4, SIGLEC10, PRRG4, GABPB2, BBIP1, AGO3,
FCN1, AEBP2, PLG, ILDR1, PTPN7, RP4-635E18.9, NANOG, RAD51AP1, SHISAL2A, S100PBP, KCNK6, RNF222, RP11-268I9.1, KCNA7, FCAR, CA5A, CEP95, SEC14L6, ASZ1, KLRD1, SLIRP-OT1, HMGN2, CSTF1, SACK1F, ZNF969P,
SYCP1, USP3, BARD1, NOSTRIN, BCL11B, G2E3, SLC30A2, PAN3, MCTP2, NPAP1, GS1-124K5.2, CTC-326K19.6, ZGRF1, RP11-313H3.1, SOX9, RP11-177B4.1, ATP8B3, FAM111B, PIGR, FAM111A, BAG4, TRAPPC3L, MIDEAS, CYP1A2, SUCLG2P4,
TOR1AIP2, KIF23, RPL7, TCF4, C2CD4A, ZNF430, CCT8, FAM76A, USHBP1, THRAP3, MARCKS, MCOLN2, ADGRE2, BNIP3L, IRAK4, TMEM40, IGDCC4, PPIP5K2, PRR4, CRACR2A, METTL17, CAPZA1, STON2, ASTN2, MCOLN3
